diabetic angiopathy
Xenopus tropicalis, Alliance of Genome Resources disease annotations

A peripheral vascular disease that is characterized by narrowing of the arteries as a complication arising from chronic diabetes.

Identifier: DOID:11713
Synonyms: diabetic angiopathies; diabetic microangiopathies; Diabetic Microangiopathy; diabetic peripheral angiopathy; diabetic vascular complication; diabetic vascular complications
Parent terms: is a peripheral vascular disease; is a Diabetes Complications; is a type 2 diabetes mellitus
Child terms with annotated genes: diabetic retinopathy (185)
Evidence codes: IEA electronic annotation

Associated genes (33):
- ace (angiotensin I converting enzyme): implicated via orthology, IEA based on ACE (Hsa)
- cd40lg (CD40 ligand (TNF superfamily, member 5, hyper-IgM syndrome)): marker via orthology, IEA based on CD40LG (Hsa)
- cxcl12 (C-X-C motif chemokine ligand 12): implicated via orthology, IEA based on CXCL12 (Hsa)
- epo (erythropoietin): implicated via orthology, IEA based on EPO (Hsa)
- f3 (coagulation factor III (thromboplastin, tissue factor)): marker via orthology, IEA based on F3 (Hsa)
- fas (Fas cell surface death receptor): marker via orthology, IEA based on FAS (Hsa)
- faslg (Fas ligand): marker via orthology, IEA based on FASLG (Hsa)
- fn1 (fibronectin 1): implicated via orthology, IEA based on Fn1 (Rno)
- gch1 (GTP cyclohydrolase 1): implicated via orthology, IEA based on GCH1 (Hsa)
- gpx1 (glutathione peroxidase 1): marker via orthology, IEA based on GPX1 (Hsa)
- gsr (glutathione reductase): marker via orthology, IEA based on GSR (Hsa)
- igfbp1 (insulin like growth factor binding protein 1): implicated via orthology, IEA based on IGFBP1 (Hsa)
- itgad (integrin subunit alpha D): marker via orthology, IEA based on ITGAM (Hsa)
- LOC100494743 (intercellular adhesion molecule 5): implicated via orthology, IEA based on Icam1 (Rno)
- LOC100494903 (intercellular adhesion molecule 5): implicated via orthology, IEA based on Icam1 (Rno)
- LOC101735096 (integrin alpha-D): marker via orthology, IEA based on ITGAM (Hsa)
- LOC108644500 (intercellular adhesion molecule 3): implicated via orthology, IEA based on Icam1 (Rno)
- LOC116407803 (integrin alpha-M-like): marker via orthology, IEA based on ITGAM (Hsa)
- mhc2-dab (major histocompatibility complex, class II, DA beta): implicated via orthology, IEA based on HLA-DRB1 (Hsa)
- mmp14 (matrix metallopeptidase 14): marker via orthology, IEA based on MMP14 (Hsa)
- nos2 (nitric oxide synthase 2): implicated via orthology, IEA based on Nos2 (Rno)
- nos3 (nitric oxide synthase 3): marker via orthology, IEA based on Nos3 (Rno)
- plat (plasminogen activator, tissue): implicated via orthology, IEA based on PLAT (Hsa)
- pon2 (paraoxonase 2): implicated via orthology, IEA based on PON1 (Hsa)
- ptk2b (protein tyrosine kinase 2 beta): implicated via orthology, IEA based on Ptk2b (Rno)
- rbp4 (retinol binding protein 4): marker via orthology, IEA based on RBP4 (Hsa)
- serpine1 (serpin peptidase inhibitor, clade E (nexin, plasminogen activator inhibitor type 1), member 1): implicated via orthology, IEA based on SERPINE1 (Hsa)
- sod1 (superoxide dismutase 1): marker via orthology, IEA based on SOD1 (Hsa)
- sod2 (superoxide dismutase 2): implicated via orthology, IEA based on SOD2 (Hsa)
- sparc (secreted protein, acidic, cysteine-rich (osteonectin)): marker via orthology, IEA based on Sparc (Rno)
- tnf (tumor necrosis factor): implicated via orthology, IEA based on TNF (Hsa)
- vegfa (vascular endothelial growth factor A): implicated via orthology, IEA based on VEGFA (Hsa) | marker via orthology, IEA based on Vegfa (Rno)
- vegfb (vascular endothelial growth factor B): marker via orthology, IEA based on Vegfa (Rno) | implicated via orthology, IEA based on VEGFA (Hsa)

Further genes annotated to more specific terms (169):
a2m, a2mb, ace2, acp1, adipoq, adm, agt, akr1b1, akt1, aldh3b1, angpt1, aoc2, aoc3, apcs.2, apcs.3, apoa4, apob, apoe, apoh, aqp4, atg7, azgp1 (provisional), bcor, bdnf, becn1,
cald1, calu, casp3.2, casp9, cat, cat.2, cat.3, ccl5, ccn1, ccn2, cd34, cd59, cdkal1, cfb, cfh, cldn1, clu, col5a2, col6a3, coro1c, crp.1, crp.2, cxcl10, cxcl9, cyba,
dll4, edn1, egfr, eln1, elovl4, eng, enpp2, ep300, f13a1, f7, fgf2, flt1, fuca1, gapdh, gc, ggt1, gh2, glo1, gstm1, gstt1, hgf, hif1a, hras, igf1, igf1r,
il10, il18, il1b, il6, il6r, ins, insr, ireb2, itga2, itga4, itgb3, kcnj10, kdm1a, kdrl, keap1, LOC100487834, LOC100490728, LOC100496615, LOC100496716, LOC100497496, LOC105946938, LOC105948230, LOC116406470, lta, map3k8,
mespa, mespb, mfn2, MGC89056, mhc1-uaa, mhc1-uba1.2, mhc1-uba12, mhc1-uba13, mhc1-uba13.2, mhc1-uba13.3, mhc1-uba13.4, mhc1-uba14, mhc1-uba15, mhc1-uba16, mhc1-uba16.2, mhc1-uba16.3, mhc1-uba2.2, mhc1-uba4, mhc1-uba5, mhc1-uba6, mhc1-uba7.2, mhc1-uba7.3, mhc1-uba7.4, mhc1-uba7.5, mhc1-uba7.6,
mhc1-uca, mhc1-uda, mmp2, mmp9.2, mr1l, mthfr, mysm1, nfe2l2, ngf, nos1, nppa, npr3, nr3c1, nutf2, ocln, pdgfb, pdgfrb, pdx1, pik3cg, plk4, pparg, ppargc1a, pten, ptpn1, retn.3,
robo1, serpina3m, serpinf1, sgf29, slit2, sod3, srsf6, svep1l, thbs1, timm44, uts2, vcam1, vdr, vps26a, vtn, vwf, wfs1, XB5802829, xrcc1
